# potassium channel activity

Organism: Sus scrofa
Source: Gene Ontology annotations
Aspect: molecular function
Evidence codes: IBA biological aspect of ancestor; IEA electronic annotation; ISS sequence or structural similarity

Enables the energy-independent facilitated diffusion of a potassium ion through a transmembrane aqueous pore or channel.

Genes annotated directly (5):
- TMEM38B (transmembrane protein 38B): enables, IEA; IBA
- TMEM38A (transmembrane protein 38A): enables, IEA; IBA
- KCNU1 (potassium calcium-activated channel subfamily U member 1): enables, IBA; IEA
- AQP1 (aquaporin 1): enables, IEA; ISS
- ABCC9 (ATP binding cassette subfamily C member 9): contributes to, IBA

Genes annotated directly: enables, IEA (30):
A0A5G2RAL2, ABCC8, F1SSK0, KCNJ1, KCNJ10, KCNJ13, KCNJ15, KCNK1, KCNK10, KCNK12, KCNK13, KCNK15, KCNK16, KCNK17, KCNK2, KCNK3, KCNK4, KCNK5, KCNK6, KCNK7, KCNK9, KCNMB2, KCNQ2, KCNQ3, KCNQ4,
KCNQ5, LRRC52, P2RX7, TMEM175, TRPM5

Further genes annotated to more specific terms (84):
CCDC51 CNGA2 CNGA4 GRIK2 GRIK3 GRIK5 HCN1 HCN2 HCN3 HCN4 KCNA1 KCNA10 KCNA2 KCNA3 KCNA4 KCNA5 KCNA6 KCNA7 KCNAB1 KCNAB2 KCNAB3 KCNB1 KCNB2 KCNC1 KCNC2
KCNC3 KCNC4 KCND1 KCND2 KCND3 KCNE1 KCNE2 KCNE3 KCNE4 KCNE5 KCNF1 KCNG1 KCNG2 KCNG3 KCNG4 KCNH1 KCNH2 KCNH3 KCNH4 KCNH5 KCNH6 KCNH7 KCNH8 KCNJ11 KCNJ12
KCNJ14 KCNJ16 KCNJ2 KCNJ3 KCNJ4 KCNJ5 KCNJ6 KCNJ8 KCNJ9 KCNMA1 KCNMB1 KCNMB3 KCNMB4 KCNN1 KCNN2 KCNN3 KCNN4 KCNQ1 KCNS1 KCNS2 KCNS3 KCNT2 KCNV1 KCNV2 LRRC26
LRRC3 LRRC38 LRRC3C LRRC55 PKD2 PKD2L1 SCN2B SNAP25 TMEM43

Identifier: GO:0005267
Parent terms: is a monoatomic cation channel activity; is a potassium ion transmembrane transporter activity
Child terms with annotated genes: intracellular sodium-activated potassium channel activity (1); voltage-gated potassium channel activity (96); calcium-activated potassium channel activity (10); kainate selective glutamate receptor activity (3); potassium ion leak channel activity (16); mitochondrial ATP-gated potassium channel activity (1); chloride-activated potassium channel activity (1); mechanosensitive potassium channel activity (2)
